Methanothermobacter marburgensis str. Marburg: curated Gene Ontology annotations
Source: UniProt-GOA
Evidence codes: EXP inferred from experiment; IC inferred by curator; IDA direct assay; IPI physical interaction; ISS sequence or structural similarity; NAS non-traceable author statement; TAS traceable author statement

cytoplasm (cellular component, GO:0005737)
- mcrG (Methyl-coenzyme M reductase I subunit gamma): located in, EXP PMID:23533332
- MTBMA_c13930 (Proteasome-activating nucleotidase 2): located in, ISS
- mcrA (Methyl-coenzyme M reductase I subunit alpha): located in, EXP PMID:23533332
- mer (5,10-methylenetetrahydromethanopterin reductase): located in, EXP PMID:2379499
- tfrA (Fumarate reductase (CoM/CoB) subunit A): located in, NAS PMID:2499256
- tfrB (Fumarate reductase (CoM/CoB) subunit B): located in, NAS PMID:2499256
- mcrB (Methyl-coenzyme M reductase I subunit beta): located in, EXP PMID:23533332

membrane (cellular component, GO:0016020)
- hdrB (H(2):CoB-CoM heterodisulfide,ferredoxin reductase subunit B): located in, NAS PMID:7925445

methyltransferase complex (cellular component, GO:0034708)
- mtrG (Tetrahydromethanopterin S-methyltransferase subunit G): part of, IDA PMID:7737157
- mtrA1 (Tetrahydromethanopterin S-methyltransferase subunit A 1): part of, IDA PMID:7737157; part of, IC PMID:8477726
- mtrH (Tetrahydromethanopterin S-methyltransferase subunit H): part of, IDA PMID:7737157; part of, IC PMID:8477726
- mtrE (Tetrahydromethanopterin S-methyltransferase subunit E): part of, IDA PMID:7737157; part of, IC PMID:8477726
- mtrD (Tetrahydromethanopterin S-methyltransferase subunit D): part of, IDA PMID:7737157; part of, IC PMID:8477726
- mtrB (Tetrahydromethanopterin S-methyltransferase subunit B): part of, IDA PMID:7737157
- mtrF (Tetrahydromethanopterin S-methyltransferase subunit F): part of, IDA PMID:7737157
- mtrC (Tetrahydromethanopterin S-methyltransferase subunit C): part of, IDA PMID:7737157; part of, IC PMID:8477726

8-hydroxy-5-deazaflavin:NADPH oxidoreductase activity (molecular function, GO:0102261)
- fno (F420-dependent NADP reductase): enables, EXP PMID:9821972

ATP binding (molecular function, GO:0005524)
- hcgE (Guanylylpyridinol adenylase HcgE): enables, IDA PMID:25882909

ATP hydrolysis activity (molecular function, GO:0016887)
- MTBMA_c13930: enables, ISS

CoB--CoM heterodisulfide reductase activity (molecular function, GO:0051912)
- hdrC (H(2):CoB-CoM heterodisulfide,ferredoxin reductase subunit C): enables, IDA PMID:2121478
- hdrA (H(2):CoB-CoM heterodisulfide,ferredoxin reductase subunit A): enables, IDA PMID:2121478
- hdrB: enables, IDA PMID:2121478

L-malate dehydrogenase (NAD+) activity (molecular function, GO:0030060)
- mdh (Malate dehydrogenase): enables, EXP PMID:9639601

L-malate dehydrogenase (NADP+) activity (molecular function, GO:0046554)
- mdh: enables, EXP PMID:9639601

N5,N10-methenyltetrahydromethanopterin hydrogenase activity (molecular function, GO:0047068)
- hmd (5,10-methenyltetrahydromethanopterin hydrogenase): enables, EXP PMID:1521540; enables, IDA PMID:1765081

NADP binding (molecular function, GO:0050661)
- fno: enables, IDA PMID:9821972

coenzyme F420 binding (molecular function, GO:0070967)
- fno: enables, IDA PMID:9821972

coenzyme F420-dependent N5,N10-methenyltetrahydromethanopterin reductase activity (molecular function, GO:0018537)
- mer: enables, EXP PMID:2379499; enables, IDA PMID:7649177
- mch (Methenyltetrahydromethanopterin cyclohydrolase): enables, IDA PMID:8617278

coenzyme F420H2 oxidase activity (molecular function, GO:0052765)
- fprA (Coenzyme F420H(2) oxidase): enables, EXP PMID:15340796; enables, EXP PMID:16218963

coenzyme-B sulfoethylthiotransferase activity (molecular function, GO:0050524)
- mcrG: enables, EXP PMID:3350018; enables, EXP PMID:25691570; enables, EXP PMID:27140643
- mcrA: enables, EXP PMID:27140643; enables, EXP PMID:3350018; enables, EXP PMID:2269306
- mcrB: enables, EXP PMID:25691570; enables, EXP PMID:3350018; enables, EXP PMID:2269306
- mrtB (Methyl-coenzyme M reductase II subunit beta): enables, EXP PMID:2269306
- mrtA (Methyl-coenzyme M reductase II subunit alpha): enables, EXP PMID:2269306
- mrtG (Methyl-coenzyme M reductase II subunit gamma): enables, EXP PMID:2269306

flavin adenine dinucleotide binding (molecular function, GO:0050660)
- tfrA: enables, IDA PMID:9578488

fructose 1,6-bisphosphate 1-phosphatase activity (molecular function, GO:0042132)
- fbp (Fructose-1,6-bisphosphate aldolase/phosphatase): enables, EXP PMID:20348906

fructose-bisphosphate aldolase activity (molecular function, GO:0004332)
- fbp: enables, EXP PMID:20348906

guanine phosphoribosyltransferase activity (molecular function, GO:0052657)
- hpt (Hypoxanthine/guanine phosphoribosyltransferase): enables, EXP PMID:10074097

guanylylpyridinol adenylase activity (molecular function, GO:0160301)
- hcgE: enables, IDA PMID:25882909

hypoxanthine phosphoribosyltransferase activity (molecular function, GO:0004422)
- hpt: enables, IDA PMID:10074097

iron-sulfur cluster binding (molecular function, GO:0051536)
- tfrB: enables, IDA PMID:9578488

methylenetetrahydromethanopterin dehydrogenase activity (molecular function, GO:0030268)
- mtd (F420-dependent methylenetetrahydromethanopterin dehydrogenase): enables, EXP PMID:1765081; enables, IDA PMID:7852356

oxidoreductase activity, acting on NAD(P)H (molecular function, GO:0016651)
- fno: enables, IDA PMID:9821972

oxidoreductase activity, acting on the CH-CH group of donors (molecular function, GO:0016627)
- tfrA: enables, IDA PMID:9578488
- tfrB: enables, IDA PMID:9578488

protein binding (molecular function, GO:0005515)
- tfrA: enables, IPI with UniProtKB:D9PUX5 PMID:9578488
- tfrB: enables, IPI with UniProtKB:D9PU00 PMID:9578488

tetrahydromethanopterin S-methyltransferase activity (molecular function, GO:0030269)
- mtrG: enables, EXP PMID:8477726; contributes to, IC PMID:7737157
- mtrA1: contributes to, IDA PMID:8477726; contributes to, IC PMID:7737157
- mtrH: contributes to, IDA PMID:8477726; contributes to, IC PMID:7737157
- mtrE: enables, IDA PMID:8223548; contributes to, IDA PMID:8477726; contributes to, IC PMID:7737157
- mtrD: contributes to, IDA PMID:8477726; contributes to, IC PMID:7737157
- mtrB: enables, IDA PMID:8223548; contributes to, IC PMID:7737157
- mtrF: enables, EXP PMID:8477726; contributes to, IC PMID:7737157
- mtrC: contributes to, IDA PMID:8477726; contributes to, IC PMID:7737157

NADPH regeneration (biological process, GO:0006740)
- fno: involved in, IDA PMID:9821972

fumarate metabolic process (biological process, GO:0006106)
- tfrA: involved in, IDA PMID:9578488
- tfrB: involved in, IDA PMID:9578488

hypoxanthine salvage (biological process, GO:0043103)
- hpt: involved in, TAS PMID:10074097

iron-guanylylpyridinol cofactor biosynthetic process (biological process, GO:0160300)
- hcgE: involved in, IDA PMID:25882909

methanogenesis (biological process, GO:0015948)
- hdrC: involved in, IDA PMID:2121478
- hdrA: involved in, IDA PMID:2121478
- hdrB: involved in, IDA PMID:2121478
